Organism: Homo sapiens
Source: miEAA, NPInter precursor

microRNAs (1):
- hsa-mir-181c

microRNA set: MORF4L2
